# base-excision repair, gap-filling

Organism: Arabidopsis thaliana
Source: Gene Ontology annotations
Aspect: biological process
Evidence codes: IBA biological aspect of ancestor; IDA direct assay

Repair of the damaged strand by the combined action of an apurinic endouclease that degrades a few bases on the damaged strand and a polymerase that synthesizes a 'patch' in the 5' to 3' direction, using the undamaged strand as a template.

Genes annotated directly (4):
- Pol{lambda} (DNA polymerase lambda (POLL)): involved in, IDA PMID:38217735
- TIL2 (DNA polymerase epsilon catalytic subunit): involved in, IBA
- TIL1 (DNA polymerase epsilon catalytic subunit): involved in, IBA
- AT5G63960 (DNA polymerase delta subunit 1): involved in, IBA

Identifier: GO:0006287
Parent terms: is a DNA metabolic process; part of base-excision repair
